Transcription factor: ZNF708 (zinc finger protein 708)
Species: Homo sapiens
Database: ChEA3 tissue library, retina
Content: genes co-expressed with the factor in samples of this tissue

Co-expressed genes (300):
ZNF260, ZNF43, ZNF737, ZNF154, ZFP30, ZNF781, ZNF551, ZNF607, C21orf91, DPY19L3, ZNF682, PAXBP1, ZNF397, SMAD4, ZNF69, YPEL1, CARD8, ZNF253, IREB2, MBTD1, ZNF738, ZNF491, TMEM170A, TTC3, PPM1D,
ICE2, ZNF567, CEP95, GDPD1, IPO5P1, ZIK1, GOLGA6L9, ZNF254, WSB1, ZNF627, ZNF112, ZNF559, RP11-437B10.1, MYEF2, RP11-255H23.2, ZNF417, ZNF286A, ZNF146, RPAIN, ZNF776, ZNF160, ZNF431, ZNF334, ZNF529, ZNF558,
ZNF180, ZNF528, ZNF606, MIB1, ZNF711, ZNF382, CTPS2, ZNF507, RP11-15H20.8, ZNF610, ZNF8, INSM1, PYGO1, MSI2, ZNF207, ZFP90, ZNF559-ZNF177, ZNF714, ZNF20, VN1R83P, PIAS1, ZNF461, ZNF93, H3-3A, SLC25A36,
RAB11FIP1P1, POLI, ZNF841, CCP110, ZSCAN2, ZNF833P, NINL, ZNF730, ZNF587, ZNF227, ZNF626, LTN1, THOC1, ZNF846, MSL1, RP11-420K14.3, UBE2Q2P2, ZNF550, KDM6A, MIS12, ZNF443, SYNRG, RBM26, ULK2, RBM39,
PAFAH1B1, RBMX, PIK3C3, ZNF594, ZIC3, ZNF83, USP49, UBXN7, RP11-420K14.6, ZNF234, ZNF350, CTC-325H20.7, SEMA6D, ZNF532, RRN3P1, RFX7, CHRNB4, CH17-258A22.4, ZNF100, MEX3C, FAM117B, ARK2C, ZNF664, ARMCX4, CTDSPL2,
ARPIN, SMARCE1, ZNF614, ZNF486, SPAST, CECR2, ZNF663P, MARCHF6, ZMAT1, SPAG9, SH3YL1, RBM41, ZNF649, SRSF11, NREP, LRRC37B, MED28, ZNF605, FNBP1L, NUDT11, ZBTB26, TCF12, RP5-981L23.2, NCBP3, HNRNPA3,
BRWD3, SS18L1, TTLL9, HIC2, ZNF226, FBXO11, ZNF790, TAOK1, SRSF10, SMIM17, KLHL7, TMEM260, NEXMIF, RNPC3, PUM2, BNIP3P26, SUPT20H, NUDT21, ZNF85, FAM76B, ZNF117, RBM25, ZNF266, ZNF785, LRCH2,
RCN2, ZNF22, C17orf75, TP53BP1, CRYZL1, GABPB1, IRGQ, ZNF887P, RP11-266L9.6, DCX, VASH2, PPP4R3A, DCC, RP11-242D8.2, ZNF195, SCML2P2, ZNF570, ADNP, ASXL3, CBX1, BTF3L4, LRRC28, ZNF655, ZNF140, NSD3,
LRRC37A4P, FAM227A, ABI2, CCNT2, ERI2, GRK3, DDX17, DAAM1, CBR4, NOL4, RNF38, BNIP3P27, CD24, TDG, DACH1, BNIP3P17, LUC7L3, FAM13B, SCML2, SESTD1, TIA1, ZKSCAN2, ZNF84, PDE7A, RP11-835E18.4,
ATAD5, PNISR, PCDH19, NPEPPS, MSANTD3-TMEFF1, SENP7, E2F5, KIAA0408, RP11-420K14.2, RUFY2, BACH2, DNMT3B, ZSCAN29, ZNF134, ZNF763, UBA2, TRAPPC13P1, SMARCA5, SOS2, RPL7AP10, MEX3B, CXADR, CNOT6, SLC44A5, RNF138,
INTS6L, ZNF24, ZCCHC18, ELP2, VANGL2, PCNX4, NFYA, TMEM121B, DCAF7, FARP1, DDX5, PRPF39, BNIP3P24, DHX36, EIF4G2, MMD, RP11-342A23.1, CTD-2027I19.2, MYSM1, PMS1, STXBP4, IGF2BP1, STRADB, ZKSCAN8, UBTD2,
NR2C1, CCDC112, GABPA, AC002310.10, MTMR4, CCNI, ZNF211, CCDC14, HNRNPDL, KDM3A, SRSF6, ZNF137P, HDAC2, KATNBL1, GTF2H2, BNIP3P10, DMTF1, SECISBP2, PBRM1, RTL5, ZNF439, TRIM24, GSE1, ARL5B, PLEKHA1
